Transcription factor: ZNF469 (zinc finger protein 469)
Species: Homo sapiens
Database: ChEA3 tissue library, lymphatic
Content: genes co-expressed with the factor in samples of this tissue

Co-expressed genes (300):
FMNL3, WDFY4, MICAL3, ARID1B, CIITA, PRR12, SIPA1L3, PRAG1, SRRM2, NPAP1P6, ICOSLG, KMT2D, PLEC, BTBD6P1, TLE3, PRRC2B, LINGO3, LRRC18, RP11-192H23.4, SLC38A9, RHBDF2, TMEM131, ANKRD11, BRD4, NEK6,
CTA-150C2.20, SIDT2, CLIP2, ADAM28, HNRNPA1P49, DMWD, FSCN2, LARGE2, ITPR1, COL19A1, RPL41P2, PDLIM1P1, AP000769.1, KRTAP4-16, NPAP1P4, FP325331.1, MYO9B, HLA-DQA1, TBPL2, PIK3C2B, RAPGEF1, DENND3, DOT1L, AD000091.3, FCHSD2,
BBS5, CTB-133G6.1, PRKD2, SBF1, TNFRSF13C, MS4A4E, FAM53B, PLEKHG7, C15orf40, DBNL, ATP2A3, INPP5D, SLC22A20P, LYL1, BLOC1S6, SEL1L3, PRRC2A, STX7, FGD2, LRRC37A4P, FCRL1, PARP14, ZBTB12, METTL21A, MORC4,
TTN, LENG8, EP400, PCNX3, TRIO, UGT8, ARHGAP22, RP11-564A8.4, ZNF318, CD74, ARID1A, SKI, USP6NL, ARL10, TRAK1, MORN1, XKR9, MYCBP2, ELK2AP, DENND4A, PAX5, PLD4, ITPR3, LPAR5, PPM1K,
GRIN3B, TNRC6B, IGHG3, OR52P1, NCOR2, OR2T35, SETX, TNK2, ORAI2, IGHV3-16, GGA2, STKLD1, CIR1P2, SMG1, IGKV3D-11, ZDHHC4P1, SLC7A5P2, MS4A1, KDM4B, IGHG1, DNM2, RP11-33O4.2, CYSLTR1, DLK2, SETD1B,
ADAR, TEP1, BICRA, DEPDC5, CTC-281F24.3, TLR6, SPDYE10, BTLA, SNX29, ZNF865, CRB2, MTCO1P51, AP002381.2, ATP9B, ST6GAL1, SETD1A, PTPN2P1, PNPLA7, ZBTB12BP, TIGD5, UNKL, CD37, IQCN, TLR7, SPDYE16,
XXBAC-BPG246D15.9, PHRF1, SLC7A14, OGG1, ANKLE2, TMEM268, TMEM45A, SPDYE3, PRKCE, OPA3, RP11-12J10.3, AC002400.1, LPIN1, MED25, PARP15, RP11-81A1.8, OGA, AC022182.2, CREBBP, MGAT5, TTC21A, TNRC18P1, ZRSR2P1, KCNH8, EP300,
IFI44L, BMP2K, REXO1, RP11-497H16.5, DOP1B, BANK1, RP11-403N16.5, IGHGP, SIN3B, ODCP, DOCK8, FOXP4, BCL9L, SHISA8, AC011816.1, TRANK1, IGKV1D-33, ZNF592, RABEP2, SCAF1, SF1, KMT2B, HIP1R, SOX10, RP3-359N14.1,
ANKMY1, RP11-34E5.4, RP11-144H23.2, SYVN1, CTD-2245F17.3, PTBP1P, CPNE5, RP11-815I9.3, HLA-DOA, GRAPL, DIDO1, AL354828.2, POLR2J3, UBR4, WIZ, MTCL2, ARL17A, IQSEC1, IKZF3, RNF44, DNAJC10, PLXNA3, KLC1, WNT2B, ABHD17AP5,
NUAK2, RP11-564A8.8, UNK, ZNF814, ZNF594, APC2, PCSK7, TBC1D8B, EHMT1, TFEB, ZNF628, SZT2, RP11-492D6.3, GYG2P1, ARHGEF18, MKNK2, SEMA4B, MTND2P9, RP11-188C12.2, ALOX12, ZNF791, ZNF587P1, CYB5R5, FBRS, RP11-330H6.5,
SLC12A3, STAG3L5P, WDR27, ZDHHC14, CBFA2T3, C4orf36, AKNA, MX2, RAI1, OR2AS2P, HVCN1, RP1-315G1.1, SLC15A4, TCTN1, FTOP1, SAMD11P1, AC087163.2, ZNF506, ATM, POU2AF1, TBC1D22A, CCSER1, INO80, RREB1, SP100,
CACTIN, CCDC141, RP5-1049G16.4, CTD-2117L12.3, DHX37, TRRAP, SMG1P4, SIDT1, BTBD18, IGLV2-23, CTD-2666L21.2, TTC34, CARNS1, CFLAR, SDK2, SNX22, CD22, OR2T34, BTN2A2, JADE2, MED22, SLC24A1, VPS13C, EPS15L1, CHRNG
